Organism: Caenorhabditis elegans
Source: WormEnrichr library Anatomic Associations WormBase 2018
Set type: genes associated with an anatomical structure

Genes (52):
- ace-2 (Carboxylic ester hydrolase)
- dgn-1 (Dystroglycan 1)
- unc-73 (CRAL-TRIO domain-containing protein;DH domain-containing protein;Rho guanine nucleotide exchange factor 26;Triple functional domain protein)
- gpa-9 (Guanine nucleotide-binding protein alpha-9 subunit)
- mpz-1 (PDZ domain-containing protein)
- pxn-2 (Peroxidasin homolog pxn-2)
- nhr-83 (pseudo)
- glr-1 (Glutamate receptor 1)
- inx-19 (Innexin-19)
- dcar-1 (G-protein coupled receptors family 1 profile domain-containing protein)
- unc-36 (Voltage-dependent calcium channel unc-36)
- chdp-1 (Calponin homology domain-containing protein)
- dkf-1 (Serine/threonine-protein kinase dkf-1)
- lin-11 (Protein lin-11)
- lgc-57 (Glycine receptor subunit beta-type 4)
- unc-9 (Innexin;Innexin unc-9)
- inx-7 (Innexin;Innexin-7)
- ser-1 (G-protein coupled receptors family 1 profile domain-containing protein)
- ntr-1 (G-protein coupled receptors family 1 profile domain-containing protein;Nematocin receptor 1)
- egl-47 (putative G-protein coupled receptor egl-47)
- acr-2 (Acetylcholine receptor subunit beta-type acr-2)
- asic-1 (Degenerin-like protein asic-1)
- snf-11 (Transporter)
- fmi-1 (Cadherin EGF LAG seven-pass G-type receptor fmi-1)
- dop-1 (Dopamine receptor 1)
- ntr-2 (Nematocin receptor 2)
- zig-5 (Zwei Ig domain protein zig-5)
- ugt-50 (Putative UDP-glucuronosyltransferase ugt-50;UDP-glucuronosyltransferase;glucuronosyltransferase)
- dkf-2 (Serine/threonine-protein kinase dkf-2)
- unc-7 (Innexin;Innexin unc-7)
- cam-1 (Tyrosine-protein kinase receptor cam-1)
- npr-2 (G-protein coupled receptors family 1 profile domain-containing protein)
- unc-53 (Adapter protein unc-53;Calponin-homology (CH) domain-containing protein)
- npr-17 (putative G-protein coupled receptor C06G4.5)
- acr-15 (Acetylcholine receptor subunit alpha-type acr-15)
- ser-3 (G-protein coupled receptors family 1 profile domain-containing protein)
- frpr-18 (FMRFamide peptide receptor frpr-18)
- inx-13 (Innexin)
- gpa-14 (Guanine nucleotide-binding protein alpha-14 subunit)
- gcy-12 (Receptor-type guanylate cyclase gcy-12)
- eat-4 (Major facilitator superfamily (MFS) profile domain-containing protein;putative vesicular glutamate transporter eat-4)
- unc-6 (Netrin unc-6)
- inx-3 (Innexin-3)
- qui-1 (Protein qui-1)
- coq-8 (Atypical kinase coq-8, mitochondrial)
- ceh-14 (LIM/homeobox protein ceh-14)
- snet-1 (Protein snet-1)
- sra-6 (Serpentine receptor class alpha-6)
- ceh-43 (Homeobox domain-containing protein;Homeobox protein ceh-43)
- mir-124 (ncRNA)
- hlh-14 (Helix-loop-helix protein 14)
- dop-6 (G-protein coupled receptors family 1 profile domain-containing protein)

Gene list: PVQR(WBbt:0004074)
